Gene set: PMC5078122-40064 2016 3543 MOESM4 ESM.xlsx-329 Up-Regulated genes-ABCB1
Species: Homo sapiens
Database: Enrichr library Rummagene signatures
Study: PMC5078122
Set type: gene sets mined from supplementary tables of open-access papers
Resource: https://rummagene.com/

Labelled up (254):
ADAM8, ADAMTS15, ADAMTS6, ADRB1, ADRB2, AKAP12, AMIGO2, ANKRD1, ANKRD34A, APOBEC3B, APOBEC3D, APOBEC3F, APOBEC3G, APOBEC3H, ARHGAP29, ARL6IP5, ARMCX2, ARSJ, ATP10A, ATP8B1, AXL, BCL7B, BRIP1, BSG, C2CD4D,
CACHD1, CALR, CAMK1D, CAPG, CAV1, CAVIN1, CAVIN3, CCDC102A, CCDC85B, CCN1, CD70, CD74, CD83, CDCP1, CDK6, CHRNB1, CLCN4, CLSTN1, CORO2B, COTL1, CSF2, CST6, CTHRC1, CTIF, CTNNAL1,
CYBA, DDX60, DEPP1, DKK1, DNAJB5, DPP9, DRAP1, DSG2, DTNA, DUSP5, EFHD2, EFNB2, ELF4, EMP1, EMP3, EPHX3, ETS1, F13A1, F3, FAM110C, FAM3C, FBP1, FBXO8, FEM1C, FGD6,
FHL2, FHOD3, FLNC, FOSL1, FRMD6, FSCN1, FSTL3, FYCO1, G0S2, GADD45B, GAS6, GJA1, GNA15, GPSM2, GPX4, GPX7, GSTM3, HBEGF, HCFC1R1, HIPK2, HIVEP2, HMGA1, HPCAL1, HSPA5, HSPB1,
ICAM1, ICAM5, IFITM2, IFITM3, IL31RA, INSIG1, ITGA2, ITGB5, ITPRIP, JUN, KASH5, KCNMA1, KCNN4, KCNQ3, KIRREL1, LAMC2, LAT2, LGALS1, LHFPL6, LIMK1, LIPG, LMAN1, LOXL4, LPCAT2, LPIN2,
LRRC20, LSR, LTB, LY6K, MALT1, MAN1A1, MANF, METTL4, MFGE8, MIMS1, MITF, MOCS2, MSRB3, MT1X, MT2A, MYBL1, MYDGF, MYH15, MYL12A, MYL12B, NAPG, NDC80, NEDD4, NFIB, NFKB1,
NGF, NID1, NRIP3, NT5E, OAZ1, OCIAD2, PADI1, PADI2, PCDHB2, PCDHB6, PDGFB, PDIA4, PDIA6, PGAP4, PHLDA1, PKIA, PLAAT1, PLAU, PLAUR, POM121, POM121B, POM121C, PPARD, PPARG, PPP1R18,
PPP1R3B, PSMB10, PTPRH, RAB12, RAB3B, RALBP1, RASA1, RASGEF1A, RASL10A, RELB, RGMB, RNF128, ROBO1, ROR1, RRAD, RRAS, S100A2, SAMD4A, SAP30, SCARF1, SCEL, SDC4, SDF2L1, SDR16C5, SEMA3C,
SEMA7A, SERPINA1, SERPINI1, SFN, SGCE, SH2D5, SH3RF2, SHFL, SHOC1, SKAP1, SMIM24, SMURF2, SNAI2, SORBS2, SOX9, SSR3, ST6GALNAC5, STARD8, STC1, STK39, TACSTD2, TBC1D2, TDRD5, TGM2, TICAM1,
TIPARP, TMCC3, TMEM200C, TMEM60, TMSB10, TMSB4X, TNFAIP3, TNFRSF12A, TPM4, TRNP1, TSPAN5, TUBB6, TWSG1, UAP1, UPP1, VCL, VIM, VOPP1, WNT7A, XDH, YES1, ZBTB18, ZNF160, ZNF347, ZNF367,
ZNF518B, ZNF665, ZP3, ZSWIM6
